# PMC4628260-12885 2015 1814 MOESM3 ESM.xls-Orth Up-Unnamed 1

Organism: Homo sapiens
Source: Enrichr library Rummagene signatures
Set type: gene sets mined from supplementary tables of open-access papers
Resource: https://rummagene.com/

Labelled up (33):
LMAN2L, CKS2, FKBP11, PRR3, SUGT1, SERPINH1, ARF1, ZDHHC6, SELENOS, TMEM42, TP63, FLVCR2, ELP5, MRPS6, SGO2, CDK2AP2, SIAH2, RBM33, DNAJA1, G2E3, BRCC3, PPID, HSPA4L, AHSA1, JMJD6,
RAB3IP, FKBP4, RAP1GDS1, WSCD1, INPP1, STIP1, LY6G5B, CHORDC1

Study: PMC4628260
